PMC5358891-pgen.1006641.s006.xlsx-Down Reg In Macs-Hgnc Id
Homo sapiens, Enrichr library Rummagene signatures

Study: PMC5358891
Set type: gene sets mined from supplementary tables of open-access papers
Resource: https://rummagene.com/

Labelled down (594):
ABCA1, ABI3, ABTB3, ADAP1, ADGRE1, ADORA2A, ADRB2, AHR, AIF1, AKAP13, AKNA, AMPD2, ANKRD13D, ANKRD44, AOAH, AP1S3, APOL1, APOL2, APOL3, APOL4, AQP9, ARHGAP27, ARHGEF3, ARL4A, ARL4C,
ARL5B, ARMH1, ARRDC2, ASGR2, ATG2A, ATG7, ATP2B1, AZIN1, BACH1, BANP, BATF3, BAZ1A, BCL11A, BCL2L11, BCL3, BCL6, BHLHE40, BIN2, BIRC3, BOLA1, BTG1, CA5B, CALHM6, CALML4, CARS2,
CASP4, CASP5, CASP8, CAST, CBFA2T3, CCDC88C, CCL18, CCL20, CCL3, CCL3L1, CCL3L3, CCM2, CCNL1, CCR2, CCR7, CD101, CD1D, CD244, CD247, CD300E, CD3E, CD48, CD5, CD55, CD69,
CD7, CD79B, CD93, CDC42EP2, CDC42EP3, CDC42EP4, CDKN1B, CDKN1C, CDKN2D, CEACAM3, CEACAM4, CEBPB, CEBPD, CELF2, CENPC, CEP63, CEP85L, CFP, CHD2, CHMP1B, CHN2, CHST2, CIDEB, CITED4, CLEC12A,
CLEC4A, CLEC4D, CLEC4E, CLEC7A, CLIP4, CLK1, COQ2, CORO1A, COTL1, CPEB2, CREB1, CREB5, CREBRF, CREM, CRIP1, CRISPLD2, CRY2, CSAD, CSK, CSRNP1, CST3, CST7, CTSW, CX3CR1, CXCL1,
CXCL10, CXCL2, CXCL3, CXCR4, CYFIP2, CYLD, CYRIA, CYSLTR2, CYTIP, DDIT3, DDX21, DDX24, DDX39A, DDX3Y, DEDD2, DENND3, DENND4A, DENND5A, DGKA, DGKD, DOCK2, DRAP1, DRC8, DUSP1, DUSP22,
DUSP6, DYSF, ECE1, EEF1A1, EEF1A1P5, EGR1, EGR3, EHD1, ELF2, EMP3, EPC1, EPM2AIP1, EREG, ERICH1, ERLIN2, ERN1, ETS1, ETS2, ETV3, EXT1, F5, FAM110A, FAM117A, FAM117B, FAM53B,
FBRS, FCGR2A, FCN1, FCN2, FFAR2, FGD2, FGL2, FGR, FLT3LG, FOLR2, FOLR3, FOS, FOSB, FOSL2, FOXO1, FOXP1, FPR1, FRAT1, FRAT2, FTH1, FYN, G0S2, GABBR1, GABPB1, GADD45B,
GALNT3, GAPT, GAS7, GBP1, GBP2, GBP3, GCH1, GLT1D1, GLUL, GNG2, GPBAR1, GPR132, GPR183, GPR35, GRK2, GRK6, GZMB, GZMH, H2BC26, HCAR2, HCAR3, HES1, HIF1A, HIP1, HIPK3,
HIVEP1, HIVEP2, HMGB1, HNRNPDL, HS3ST3B1, HSH2D, ICAM2, ICAM4, ID1, IER3, IER5, IFFO2, IFI30, IFIT2, IFITM1, IFITM2, IFITM3, IFRD1, IL1A, IL1B, IL2RB, IL6, IMPA2, ING1, ING3,
IPCEF1, IRAG2, IRAK2, IRF1, IRF2BP2, IRF4, IRF7, IRS2, ITGA4, ITGAL, JADE1, JAK3, JAML, JMJD1C, JMJD6, JMY, JUN, JUNB, JUND, KBTBD2, KDM4C, KLF10, KLF2, KLF3, KLF4,
KLF6, KLF7, KLHL21, KSR1, L3MBTL3, LAMA2, LCP2, LETM2, LFNG, LGALS2, LILRA1, LILRA2, LILRA3, LILRA4, LILRA5, LILRA6, LILRB1, LILRB2, LILRB5, LIMD2, LIPN, LRRK2, LST1, LTB, LYPD2,
LYST, MACF1, MADD, MALT1, MANBAL, MAP3K8, MAP4K1, MAPK6, MAPKAPK3, MARCKSL1, MASTL, MCL1, MCTP2, MECP2, MED13L, MEFV, MIDEAS, MIDN, MOB3A, MPP7, MS4A7, MSL3, MTMR11, MTPN, MTSS1,
MX1, MX2, MXD3, MYLIP, MYO15B, MYO19, MYO1G, NAAA, NAMPT, NBEAL2, NBN, NEDD9, NEURL1, NFAT5, NFE2, NFIL3, NFKB1, NFKB2, NFKBIA, NFKBIZ, NINJ1, NKG7, NLRP1, NLRP12, NLRP3,
NOCT, NOD2, NR1D1, NR1D2, NR3C1, NR4A1, NR4A2, NR4A3, NRG1, NRGN, NSMCE3, NUAK2, NUP214, NXT1, OAS1, OASL, OLIG1, OSBPL5, OSM, OTUD1, P2RX1, P2RY10, P2RY13, PADI4, PARVB,
PATL2, PCGF5, PDE4B, PDK4, PDP1, PELI1, PELI2, PER1, PER2, PFKFB3, PGGHG, PHACTR1, PHF19, PID1, PIGA, PIK3CG, PIM2, PIM3, PLAC8, PLAGL1, PLAGL2, PLCB1, PLD4, PLK2, PLK3,
PMAIP1, PNPLA8, PNRC1, POU2F2, PPCDC, PPP1R15A, PPP1R16B, PRDM1, PRKAG2, PRKCE, PRKCH, PSMB8, PTGDR2, PTGER2, PTGS2, PTPRCAP, PTX3, QKI, RAB24, RAB29, RAB37, RABGAP1L, RAP1GAP2, RARA, RASAL3,
RASGEF1B, RASGRP2, RASGRP4, RASSF5, RBBP6, RBP7, RCBTB2, RFX2, RFX3, RGCC, RGS14, RGS18, RGS2, RHOB, RHOH, RIN1, RIPK2, RIPOR2, RLIM, RNF144B, RNF167, RNF19A, RNF19B, RNF24, RORA,
RPGR, RPL34, RPS15A, RPS3A, RPS4X, RPS6KA5, RRP12, RUNX3, S100A11, S100A8, S100A9, S100Z, S1PR3, SCIMP, SCLT1, SECTM1, SELL, SEMA4D, SEPTIN9, SERPINB2, SESTD1, SGK1, SH2D1B, SH2D3C, SH3KBP1,
SIDT2, SIGIRR, SIGLEC10, SIGLEC11, SIGLEC16, SIK1, SIK3, SIPA1, SIPA1L1, SIRAL2, SLC22A4, SLC24A4, SLC25A37, SLC2A6, SLC49A4, SLC7A5, SLC9A8, SLCO3A1, SMAD3, SMAP2, SMARCD3, SMCHD1, SNAI1, SNRK, SNX20,
SOCS3, SORL1, SP3, SPI1, SPIDR, SPOCK2, SRBD1, SRGN, SRSF5, SSH2, ST3GAL1, ST7L, STAT4, STEAP4, STING1, STK17B, STK38, STX11, SULF2, SVIL, SYAP1, SYTL1, TAGAP, TAGLN2, TAMALIN,
TANK, TBK1, TCF7, TCF7L2, TENT5C, TESC, TGFB1, TGIF1, TGOLN2, THAP2, THBS1, TICAM1, TJP2, TLE3, TLE4, TLNRD1, TM2D3, TMEM131L, TMEM154, TMEM165, TMEM170B, TMEM63B, TMEM71, TMSB4X, TNF,
TNFAIP3, TNFAIP6, TNFRSF14, TNFRSF8, TNFSF10, TNIP1, TNRC6B, TPPP3, TRABD, TRAF1, TRAF3IP3, TRDMT1, TREM1, TSC22D2, TSC22D3, TSPAN32, TSPYL2, TUBGCP2, TXNIP, UBE2D3, UBXN11, ULK1, UNC119, UTRN, UTY,
VAMP5, VCAN, VEGFA, VIM, VIPR1, VOPP1, VSIR, WARS1, WRAP53, YPEL5, ZBTB10, ZBTB25, ZCWPW2, ZEB2, ZFAND2A, ZFP36, ZHX2, ZNF385A, ZNF703
